GOBP_CELL_MATRIX_ADHESION
Homo sapiens, MSigDB 2026.2.Hs, GO biological process

cell-matrix adhesion

Exact source: GO:0007160

Members (235):
PTK2, FGG, ITGA9, JUP, PLPP3, CAPN2, CUL5, POSTN, CORO2B, LIMCH1, ITGAX, ITGB3, EPDR1, ADAM15, EFEMP2, PIP5K1A, PPFIA2, GPM6B, PKD1, RASA1, ILK, ITGA11, GREM1, FRAS1, MMP12,
CDH11, MACF1, THY1, PLET1, STRC, CCL25, ITGB4, PLEKHA2, ITGAM, ANKRD28, FUT1, SRC, FERMT1, HPSE, PPFIA1, STRCP1, WNT4, MSLNL, ADAMTS12, NF2, CD36, LDB1, HRG, OTOA, SEMA3E,
ITGA2B, CORO1C, MSLN, EPHA3, SORBS1, CDK6, ITGAL, DUSP22, CDKN2A, PLAUR, MMP14, DAPK3, KDR, ANGPTL3, CCR7, RCC2, CD34, CAMSAP3, ITGB1, RSU1, ACTN3, FGA, SFRP1, MINK1, EPHA1,
PHLDB2, TAOK2, MYOC, TRIP6, ITGB2, DUSP3, CTTN, PTK2B, CD44, NPNT, TNS1, SKAP1, MIR92A1, CLASP1, CCL28, GFUS, VCAM1, NEXMIF, TECTA, TMEM8B, FREM1, ITGB1BP1, EMP2, THBS1, ACTN2,
COL13A1, FBLN5, ITGB6, CFL1, EFNA5, PEAK1, FN1, VWA2, PTPRA, FGB, ITGA6, TIAM1, ACTG1, COL3A1, TSC1, CDH13, VCL, RAB40C, ITGAD, CASK, HOXA7, MAP4K4, PTPRJ, PRKCA, VEGFA,
VAPA, SDC4, ITGAE, SLC9A1, GDPD2, TNN, ADAM9, ITGA5, PTEN, FERMT3, MUC4, CIB1, BCR, NID2, ITGB7, TESK2, NF1, PIK3CB, FREM2, ITGA10, CD96, MADCAM1, ARHGAP6, ITGA3, FREM3,
PPM1F, ARHGEF7, SLK, S100A10, AJAP1, UTRN, RAC1, ECM2, ZYX, IQSEC1, ITGB5, ACTN1, SERPINE1, PKHD1, CX3CL1, APOD, ADAMTS9, MIR192, MKLN1, NRP1, RHOD, TSPAN11, ITGA7, GSK3B, MIR939,
TEK, RNF7, TLN1, EMILIN1, FAM107A, PARVG, MIR29C, SIGLEC1, SGCE, SNED1, ITGBL1, HOXD3, LIMS1, OSBPL3, ACER2, RIN2, ABL1, ACVRL1, THBS3, NID1, CD63, COL17A1, DEFB118, ADAMTS13, CCL21,
LEF1, BST1, PLAU, DAG1, ROCK1, DMD, DLC1, DMTN, THSD1, ITGA2, COL16A1, BCAM, ITGB8, ROCK2, DDR1, VTN, ITGA8, ITGA1, CLASP2, ITGAV, DISC1, SMAD3, L1CAM, CSF1, JAG1,
FERMT2, WHAMM, PTPRK, SVEP1, CD3E, LYVE1, RHOA, CEACAM6, RRAS, ITGA4
